nephronophthisis 11
Xenopus laevis, Alliance of Genome Resources disease annotations

A nephronophthisis that has material basis in homozygous or compound heterozygous mutation in the TMEM67 gene on chromosome 8q22.1.

Identifier: DOID:0111118
Synonyms: NPHP11
Parent terms: is a nephronophthisis
Evidence codes: IEA electronic annotation

Associated genes (1):
- tmem67.S (transmembrane protein 67 S homeolog): implicated via orthology, IEA based on TMEM67 (Hsa)
